Organism: Bos taurus
Source: Gene Ontology annotations
Aspect: molecular function
Evidence codes: IEA electronic annotation; ISS sequence or structural similarity

Genes annotated directly (1):
- DMTN (dematin actin binding protein): enables, ISS; IEA

Genes annotated directly: enables, IEA (15):
- PTPRC (protein tyrosine phosphatase receptor type C)
- SLC26A5 (solute carrier family 26 member 5)
- CAMSAP3
- CAMSAP1
- EPB41L2 (erythrocyte membrane protein band 4.1 like 2)
- MYO7A (myosin VIIA)
- PTPRN (protein tyrosine phosphatase receptor type N)
- SPTBN4
- ADD2 (adducin 2)
- MYO10 (myosin X)
- ANK2 (ankyrin 2)
- USH1C (USH1 protein network component harmonin)
- ANK1 (ankyrin 1)
- CAMSAP2
- USH1G (USH1 protein network component sans)

GO term: spectrin binding
Binding to spectrin, a protein that is the major constituent of the erythrocyte cytoskeletal network. It associates with band 4.1 (see band protein) and actin to form the cytoskeletal superstructure of the erythrocyte plasma membrane. It is composed of nonhomologous chains, alpha and beta, which aggregate side-to-side in an antiparallel fashion to form dimers, tetramers, and higher polymers.
Identifier: GO:0030507
Parent terms: is a cytoskeletal protein binding; is a protein-containing complex binding
